# propionic acidemia

Organism: Homo sapiens
Source: Harmonizome dataset DISEASES Text-mining Gene-Disease Association Evidence Scores
Set type: disease
Association: gene-disease associations from automated text-mining of biomedical literature
Measurement: association by text-mining

An organic acidemia that involes a nonfunctional propionyl CoA carboxylase affecting conversion of aminio acids and fats into sugar for energy. (Human Disease Ontology, DOID_14701)

Genes (46):
- PCCB (propionyl-CoA carboxylase subunit beta)
- PCCA (propionyl-CoA carboxylase subunit alpha)
- MMD (monocyte to macrophage differentiation associated)
- HMGCL (3-hydroxy-3-methylglutaryl-CoA lyase)
- MMUT (methylmalonyl-CoA mutase)
- UPB1 (beta-ureidopropionase 1)
- PC (pyruvate carboxylase)
- OTC (ornithine transcarbamylase)
- BCKDK (branched chain keto acid dehydrogenase kinase)
- CRAT (carnitine O-acetyltransferase)
- ASL (argininosuccinate lyase)
- SRSF5 (serine and arginine rich splicing factor 5)
- LRRC4C (leucine rich repeat containing 4C)
- MMAB (metabolism of cobalamin associated B)
- ASS1 (argininosuccinate synthase 1)
- DPYS (dihydropyrimidinase)
- GLDC (glycine decarboxylase)
- NAGS (N-acetylglutamate synthase)
- MMACHC (metabolism of cobalamin associated C)
- CSPG5 (chondroitin sulfate proteoglycan 5)
- SCO2 (synthesis of cytochrome C oxidase 2)
- DLD (dihydrolipoamide dehydrogenase)
- MMAA (metabolism of cobalamin associated A)
- ACADVL (acyl-CoA dehydrogenase very long chain)
- ACADS (acyl-CoA dehydrogenase short chain)
- HLCS (holocarboxylase synthetase)
- NEFM (neurofilament medium chain)
- ACO2 (aconitase 2)
- TCN2 (transcobalamin 2)
- OGDH (oxoglutarate dehydrogenase)
- APRT (adenine phosphoribosyltransferase)
- IVD (isovaleryl-CoA dehydrogenase)
- CS (citrate synthase)
- CKM (creatine kinase, M-type)
- PTS (6-pyruvoyltetrahydropterin synthase)
- HPX (hemopexin)
- MDH2 (malate dehydrogenase 2)
- AGXT (alanine--glyoxylate aminotransferase)
- MDH1 (malate dehydrogenase 1)
- FOXL2 (forkhead box L2)
- CBL (Cbl proto-oncogene)
- DDC (dopa decarboxylase)
- ARSH (arylsulfatase family member H)
- IDH2 (isocitrate dehydrogenase (NADP(+)) 2)
- SP1 (Sp1 transcription factor)
- GLUL (glutamate-ammonia ligase)
